type 3 metabotropic glutamate receptor binding (GO:0031800)
Rattus norvegicus, miEAA, GO Annotations indirect mature

microRNAs (3):
rno-let-7a-5p, rno-miR-1-3p, rno-miR-181d-3p
